Organism: Homo sapiens
Source: miEAA, MNDR precursor

microRNAs (1):
hsa-mir-424

microRNA set: Nonsyndromic tetralogy of fallot
